Organism: Homo sapiens
Source: Enrichr library DSigDB
Set type: genes related to a drug: targets, kinase assay hits, perturbation signatures and literature links
Resource: http://tanlab.ucdenver.edu/DSigDB/DSigDBv1.0/

Genes (24):
- CYGB (cytoglobin)
- CYP2D6 (cytochrome P450 family 2 subfamily D member 6 (gene/pseudogene))
- LDHA (lactate dehydrogenase A)
- SQLE (squalene epoxidase)
- GMNN (geminin DNA replication inhibitor)
- CYP2C19 (cytochrome P450 family 2 subfamily C member 19)
- CYP2C8 (cytochrome P450 family 2 subfamily C member 8)
- GNPTAB (N-acetylglucosamine-1-phosphate transferase subunits alpha and beta)
- F9 (coagulation factor IX)
- HLP (hyperkeratosis lenticularis perstans)
- INS (insulin)
- CDT1 (chromatin licensing and DNA replication factor 1)
- IL6 (interleukin 6)
- LYPLA2P1 (LYPLA2 pseudogene 1)
- CYP2C9 (cytochrome P450 family 2 subfamily C member 9)
- CBX1 (chromobox 1)
- CYP1A2 (cytochrome P450 family 1 subfamily A member 2)
- SLC25A20 (solute carrier family 25 member 20)
- PRSS53 (serine protease 53)
- TNF (tumor necrosis factor)
- ACE (angiotensin I converting enzyme)
- MTOR (mechanistic target of rapamycin kinase)
- PLXNA3 (plexin A3)
- PRG4 (proteoglycan 4)

Gene list: amiodarone BOSS
